Organism: Homo sapiens
Source: Harmonizome dataset Pathway Commons Protein-Protein Interactions
Set type: interacting protein
Association: protein-protein associations from low-throughput or high-throughput protein-protein interaction data
Measurement: association by data aggregation

Genes (7):
- APP (amyloid beta precursor protein)
- DAPK3 (death associated protein kinase 3)
- FBXO25 (F-box protein 25)
- IKBKG (inhibitor of nuclear factor kappa B kinase regulatory subunit gamma)
- MXD4 (MAX dimerization protein 4)
- PMF1 (polyamine modulated factor 1)
- TNNC1 (troponin C1, slow skeletal and cardiac type)

Gene set: TCP10L
t-complex 10-like.  (NCBI Entrez Gene Database, 140290)
Link: http://www.ncbi.nlm.nih.gov/gene/140290
